Organism: Homo sapiens
Source: Harmonizome dataset GO Biological Process Annotations 2015
Set type: biological process

Genes (16):
- ANO6 (anoctamin 6)
- ARHGEF5 (Rho guanine nucleotide exchange factor 5)
- CCL19 (C-C motif chemokine ligand 19)
- CCL21 (C-C motif chemokine ligand 21)
- CCL5 (C-C motif chemokine ligand 5)
- CCR1 (C-C motif chemokine receptor 1)
- CCR2 (C-C motif chemokine receptor 2)
- CCR5 (C-C motif chemokine receptor 5)
- CCR6 (C-C motif chemokine receptor 6)
- CCR7 (C-C motif chemokine receptor 7)
- CXCR1 (C-X-C motif chemokine receptor 1)
- CXCR2 (C-X-C motif chemokine receptor 2)
- CXCR4 (C-X-C motif chemokine receptor 4)
- HMGB1 (high mobility group box 1)
- PIK3CG (phosphatidylinositol-4,5-bisphosphate 3-kinase catalytic subunit gamma)
- TRPM4 (transient receptor potential cation channel subfamily M member 4)

Set: dendritic cell chemotaxis
The movement of a dendritic cell in response to an external stimulus. (Gene Ontology, GO_0002407)
Link: http://amigo.geneontology.org/amigo/term/GO:0002407
